Monkeypox virus Zaire-96-I-16 B11R (gene: B11R)
Homo sapiens, Enrichr library Virus-Host PPI P-HIPSTer 2020

Set type: human proteins that interact, or are predicted to interact, with a virus or viral protein
Resource: http://phipster.org/

Genes (118):
PLK1, EP300, ADRB2, BAG3, STK25, GSK3A, CSNK1G1, FN1, IRAK1, SRC, MAP2K1, SRPK2, CCNB1, LILRB1, YWHAQ, COBL, STAT1, YWHAH, TP53, CALM1, YWHAE, HSPA4, CSNK1G3, STX3, APP,
AKT1, GRB2, TNIK, CUL1, SQSTM1, BCR, HIPK4, MAPK1, ESR1, SFN, PSMD4, MAP3K5, CDK5R1, MAP2K7, IRS4, MAP2K6, VRK2, TGFBR1, ABL2, HDAC1, MAPKAPK5, PHKG2, PKM, NEK10, CSNK2A3,
MAP2K3, TTBK1, BRCA1, MAP3K7, TRIM28, RPL27A, YWHAG, PRKACA, ELAVL1, PSMD1, AP2A1, RAD23B, PRKCQ, SIRT1, EZR, PLS3, JAK3, GSK3B, IRS1, ITK, HSPA5, CDK5, CUL3, CSNK1G2, CDK4,
ATM, CDK2, SRPK1, HSPA8, PFAS, MAP3K3, MSN, CTNNB1, VCP, CSNK1E, PRKCD, ITGA4, PRKCI, BMX, EGFR, ARRB2, CDK1, HSP90AB1, YWHAB, STK24, GRK5, EIF4A3, CSNK2A1, STAT3, VARS1,
AURKA, YWHAZ, CSNK1D, IRS2, HSP90AA1, MAPK3, MYC, MAK, MACF1, H2AX, UBC, TRIB3, NPM1, CCND1, CSNK2A2, BARD1, CCNA2, PRKACB
